Gene list: TG(24:1(15Z)/22:4(7Z,10Z,13Z,16Z)/22:2(13Z,16Z))
Species: Homo sapiens
Database: Harmonizome dataset HMDB Metabolites of Enzymes
Link: http://www.hmdb.ca/metabolites/HMDB52259
Set type: metabolite
Association: protein-metabolite associations by manual literature curation
Measurement: association by literature curation

Genes (34):
- APOA1 (apolipoprotein A1)
- APOA4 (apolipoprotein A4)
- APOA5 (apolipoprotein A5)
- APOB (apolipoprotein B)
- APOC3 (apolipoprotein C3)
- APOE (apolipoprotein E)
- CD36 (CD36 molecule (CD36 blood group))
- CEL (carboxyl ester lipase)
- CES1 (carboxylesterase 1)
- CETP (cholesteryl ester transfer protein)
- CPT1A (carnitine palmitoyltransferase 1A)
- CPT1B (carnitine palmitoyltransferase 1B)
- CPT2 (carnitine palmitoyltransferase 2)
- DGAT1 (diacylglycerol O-acyltransferase 1)
- DGAT2 (diacylglycerol O-acyltransferase 2)
- LIPA (lipase A, lysosomal acid type)
- LIPC (lipase C, hepatic type)
- LIPE (lipase E, hormone sensitive type)
- LIPF (lipase F, gastric type)
- LIPG (lipase G, endothelial type)
- LPL (lipoprotein lipase)
- MGLL (monoglyceride lipase)
- MOGAT1 (monoacylglycerol O-acyltransferase 1)
- MOGAT2 (monoacylglycerol O-acyltransferase 2)
- MOGAT3 (monoacylglycerol O-acyltransferase 3)
- MTTP (microsomal triglyceride transfer protein)
- P4HB (prolyl 4-hydroxylase subunit beta)
- PLB1 (phospholipase B1)
- PNLIP (pancreatic lipase)
- PNLIPRP1 (pancreatic lipase related protein 1)
- PNLIPRP2 (pancreatic lipase related protein 2 (gene/pseudogene))
- PNPLA3 (patatin like domain 3, 1-acylglycerol-3-phosphate O-acyltransferase)
- PNPLA4 (patatin like domain 4, phospholipase and triacylglycerol lipase)
- SLC27A1 (solute carrier family 27 member 1)
